# DLG3-AS1

Organism: Homo sapiens
Source: Enrichr library lncHUB lncRNA Co-Expression
Set type: genes whose expression correlates most with the named gene across public RNA-seq samples
Resource: https://amp.pharm.mssm.edu/lnchub/

Genes (100):
ABHD11, ACTL10, AP1M2, ARFIP2, ARHGAP8, ATP5IF1, C10orf95, C11orf52, C11orf98, C1orf210, C1QTNF9, C1QTNF9B, CENPX, CHCHD1, CHRNA2, CIMIP2A, CLDN3, COQ4, CRACR2B, CREB3L4, DLG3, DPM3, DTNB, EFCAB12, FAAH,
FAM174B, FAM3B, FBXL8, FMC1, GLB1L2, GMPPB, GSTO2, H2AC18, H2AC19, H2AJ, HEBP2, HID1, HMG20B, ILDR1, INO80B-WBP1, KAZALD1, KDF1, KIF9, KLHDC9, KLK4, LBHD1, LENG9, LRRC26, LRTOMT, MARVELD3,
MESP1, MIPEP, MRPL41, NANS, NDUFS8, NLRP8, NMRAL1, NSMCE1, NUDT8, OAZ3, OVOL2, PIERCE2, PLA2G12A, PLPP6, PRAC2, PRR5-ARHGAP8, PRRG2, PRSS8, PTRHD1, PYM1, RAB3D, RABEP2, SERF2, SMDT1, SMIM22,
SMS, SPDEF, STX19, SYCE1L, SYNE4, SYNGR2, TMC4, TMED3, TMEM134, TMEM179B, TMEM210, TMEM223, TMEM256, TREX1, TRIM36, TRPM4, TRPT1, TSPAN1, TSTD1, TTC12, UQCC3, WBP1, YIPF1, ZBTB42, ZNF511
